Organism: Homo sapiens
Source: Harmonizome dataset NURSA Protein-Protein Interactions
Set type: interacting protein
Association: protein-protein associations by co-occurrence of proteins in complexes recovered using IP-MS
Measurement: protein complex by immuno-precipitation followed by mass spectrometry

Genes (2):
FANCG, FANCA

Gene set: FANCE
Fanconi anemia, complementation group E. The Fanconi anemia complementation group (FANC) currently includes FANCA, FANCB, FANCC, FANCD1 (also called BRCA2), FANCD2, FANCE, FANCF, FANCG, FANCI, FANCJ (also called BRIP1), FANCL, FANCM and FANCN (also called PALB2). The previously defined group FANCH is the same as FANCA. Fanconi anemia is a genetically heterogeneous recessive disorder characterized by cytogenetic instability, hypersensitivity to DNA crosslinking agents, increased chromosomal breakage, and defective DNA repair. The members of the Fanconi anemia complementation group do not share sequence similarity; they are related by their assembly into a common nuclear protein complex. This gene encodes the protein for complementation group E. [provided by RefSeq, Jul 2008] (NCBI Entrez Gene Database, 2178)
Link: http://www.ncbi.nlm.nih.gov/gene/2178
